GO term: all-trans retinoic acid 3,4-desaturase activity
Species: Bos taurus
Database: Gene Ontology annotations
Description: Catalysis of the reaction: all-trans-retinoic acid + 2 H+ + O2 + 2 reduced [adrenodoxin] = all-trans-3,4-didehydro retinoic acid + 2 H2O + 2 oxidized [adrenodoxin].
Identifier: GO:0061898
Parent terms: is a oxidoreductase activity, acting on paired donors, with incorporation or reduction of molecular oxygen
Aspect: molecular function
Evidence codes: IBA biological aspect of ancestor

Genes annotated directly (1):
- CYP27C1 (cytochrome P450 family 27 subfamily C member 1): enables, IBA
